Set: casp8ap2
Organism: Homo sapiens
Source: Harmonizome dataset GeneRIF Biological Term Annotations
Set type: biological term
Association: gene-biological term associations from literature-supported statements describing functions of genes
Measurement: association by literature curation
caspase 8 associated protein 2. This protein is highly similar to FLASH, a mouse apoptotic protein identified by its interaction with the death-effector domain (DED) of caspase 8. Studies of FLASH protein suggested that this protein may be a component of the death-inducing signaling complex that includes Fas receptor, Fas-binding adapter FADD, and caspase 8, and plays a regulatory role in Fas-mediated apoptosis. Alternative splicing results in multiple transcript variants encoding the same protein.[provided by RefSeq, Nov 2008] (NCBI Entrez Gene Database, 9994)

Genes (4):
- BCL2L13 (BCL2 like 13)
- BIRC7 (baculoviral IAP repeat containing 7)
- CASP8AP2 (caspase 8 associated protein 2)
- SRRT (serrate, RNA effector molecule)
